# RP11-357G3.2

Organism: Homo sapiens
Source: miEAA, NPInter mature

microRNAs (2):
hsa-miR-181b-3p hsa-miR-4262
